Organism: Mus musculus
Source: Mouse Genome Informatics, Mammalian Phenotype annotations of single-gene genotypes

Genes whose perturbation gives this phenotype (6):
- Ak9 (adenylate kinase 9): Ak9<em1Mdj>/Ak9<em1Mdj> PMID:38100419
- Bbs7 (Bardet-Biedl syndrome 7): Bbs7<tm1Vcs>/Bbs7<tm1Vcs> PMID:23572516
- Hoatz (HOATZ cilia and flagella associated protein): Hoatz<em1Seta>/Hoatz<em1Seta> PMID:32248064
- Jhy (junctional cadherin complex regulator): Jhy<Tg(Dlk1-lacZ)#aJvs>/Jhy<Tg(Dlk1-lacZ)#aJvs> PMID:23906841
- Trip6 (thyroid hormone receptor interactor 6): Trip6<tm1.2Pher>/Trip6<tm1.2Pher> PMID:34620853
- Ulk4 (unc-51-like kinase 4): Ulk4<tm1Lex>/Ulk4<tm1Lex> PMID:21746835

Phenotype: decreased brain ependyma motile cilium length
reduced length of the tiny, motile hair-like projections from the epithelial cells that line the ventricles in the brain, which beat in concert to move cerebrospinal fluid
Identifier: MP:0030964
Synonyms: decreased brain ependyma motile cilia length; decreased brain ventricle motile cilia length; decreased brain ventricle motile cilium length; reduced brain ependyma motile cilia length; reduced brain ependyma motile cilium length; short brain ependyma motile cilia
Parent terms: is a abnormal brain ependyma motile cilium morphology
